Organism: Homo sapiens
Source: Enrichr library lncHUB lncRNA Co-Expression
Set type: genes whose expression correlates most with the named gene across public RNA-seq samples
Resource: https://amp.pharm.mssm.edu/lnchub/

Genes (100):
SNCAIP LCN2 MTNR1A VCX3B POLR2K BAG6 HOXD12 MAGEA4 YBX2 RHOXF2 MAGEA8 MEOX2 IL17C VCX EZHIP LAMP1 USP42 H2AB3 H2AB1 GIGYF1 TUBGCP3 LEMD2 MAGEA10 TEX13C MAGEA11
CT45A9 BCOR CT45A7 AURKA GAGE12B SLC9A3 MAEA CT45A8 CACNA1G SNRPD1 LHX8 CXorf49B USP29 OR5AR1 AURKC GAGE1 H2BW1 PCID2 CTAG2 MS4A13 ANKRD33 EBF3 SEMA3D TKTL2 VCX3A
SYCP2L ESF1 PASD1 CRYBB2 DCUN1D2 TPTE OR8A1 CT45A2 GATAD1 GTSF1 MAGEB1 GPAT2 OR5M1 OR5D3 MAGEA1 CT45A1 ROCK1 SLC9D1 NR2F2 MAGEA9 CXorf49 GAGE12J CUL4A MAGEA9B CT45A3
TMEM255B OR8B12 MAGEB10 TUBA3C GAGE10 ZNF865 DACT1 NAA11 MAGEA12 VCX2 FOXD1 OR8D1 CTAG1A GOLGA6L7 GRTP1 SLC26A5 RHOXF2B NKX3-2 GOT1L1 CTAG1B RBM46 H2AB2 TFDP1 CST8 CEBPB

Gene set: LINC00454
